Curated Gene Ontology annotations of one organism
Evidence codes: ISS sequence or structural similarity

mitochondrial inner membrane (cellular component, GO:0005743)
- MT-CYB (Cytochrome b): located in, ISS

Organism: Chilabothrus subflavus
